Organism: Macaca mulatta
Source: Gene Ontology annotations
Aspect: biological process
Evidence codes: IEA electronic annotation; ISS sequence or structural similarity

Genes annotated directly (2):
- GPER1 (G protein-coupled estrogen receptor 1): involved in, IEA; ISS
- ASXL3 (ASXL transcriptional regulator 3): involved in, IEA

Further genes annotated to more specific terms (41):
ABCA2, ACADVL, AKR1C1, ANGPTL4, APOC1, APOE, BMP2, BMP5, BRCA1, COP1, DCAF5, DKK3, ERLIN1, ERLIN2, FANCD2OS, FGF19, GGCX, INSIG1, KIF12, KLHL25, LOC711440, MARCHF6, NFKB1, NR0B1, PDGFA,
PDGFB, PIBF1, PLPBP, PRMT3, PROX1, REST, SIK1, SIRT1, SNAI1, SNAI2, SPHK1, TMX1, TRIB3, UBR4, WDTC1, WNT4

GO term: negative regulation of lipid biosynthetic process
Any process that stops, prevents, or reduces the frequency, rate or extent of the chemical reactions and pathways resulting in the formation of lipids.
Identifier: GO:0051055
Synonyms: down regulation of lipid biosynthetic process; down-regulation of lipid biosynthetic process; downregulation of lipid biosynthetic process; negative regulation of lipid anabolism; negative regulation of lipid biosynthesis; negative regulation of lipid formation
Parent terms: is a negative regulation of biosynthetic process; is a negative regulation of lipid metabolic process; is a regulation of lipid biosynthetic process
Regulates: negatively regulates lipid biosynthetic process
Child terms with annotated genes: negative regulation of triglyceride biosynthetic process (3); negative regulation of steroid biosynthetic process (19); negative regulation of fatty acid biosynthetic process (16); negative regulation of phospholipid biosynthetic process (3); negative regulation of sphingolipid biosynthetic process (2); negative regulation of retinoic acid biosynthetic process (3)
